# ITGB1BP2

Organism: Homo sapiens
Source: Harmonizome dataset Pathway Commons Protein-Protein Interactions
Set type: interacting protein
Association: protein-protein associations from low-throughput or high-throughput protein-protein interaction data
Measurement: association by data aggregation

integrin beta 1 binding protein (melusin) 2.  (NCBI Entrez Gene Database, 26548)

Genes (22):
- HSP90AA1 (heat shock protein 90 alpha family class A member 1)
- HSP90AB1 (heat shock protein 90 alpha family class B member 1)
- ITGB1 (integrin subunit beta 1)
- MORF4L2 (mortality factor 4 like 2)
- PDCD2L (programmed cell death 2 like)
- PIP5K1A (phosphatidylinositol-4-phosphate 5-kinase type 1 alpha)
- PLOD2 (procollagen-lysine,2-oxoglutarate 5-dioxygenase 2)
- PPHLN1 (periphilin 1)
- PPP1R7 (protein phosphatase 1 regulatory subunit 7)
- PUM3 (pumilio RNA binding family member 3)
- RARA (retinoic acid receptor alpha)
- RARB (retinoic acid receptor beta)
- RARG (retinoic acid receptor gamma)
- SGCA (sarcoglycan alpha)
- SH3GLB1 (SH3 domain containing GRB2 like, endophilin B1)
- SRP14 (signal recognition particle 14)
- STAG2 (STAG2 cohesin complex component)
- TKT (transketolase)
- TTN (titin)
- UGDH (UDP-glucose 6-dehydrogenase)
- WASL (WASP like actin nucleation promoting factor)
- XPO5 (exportin 5)

Link: http://www.ncbi.nlm.nih.gov/gene/26548
